Organism: Xenopus tropicalis
Source: Alliance of Genome Resources disease annotations
Evidence codes: IEA electronic annotation

Associated genes (1):
- syne1 (spectrin repeat containing, nuclear envelope 1): implicated via orthology, IEA based on SYNE1 (Hsa)

Disease: arthrogryposis multiplex congenita-3
An arthrogryposis multiplex congenita that is characterized by decreased fetal movements, hypotonia, variable skeletal defects, including clubfoot and scoliosis, and delayed motor milestones with difficulty walking and that has material basis in homozygous or compound heterozygous mutation in the SYNE1 gene on chromosome 6q25.
Identifier: DOID:0080979
Synonyms: AMC3; AMCM; arthrogryposis multiplex congenita 3, myogenic type; arthrogryposis multiplex congenita, myogenic type
Parent terms: is a arthrogryposis multiplex congenita
